Intralaminar nuclei of the dorsal thalamus
Mus musculus (genes given as human orthologs), Harmonizome dataset Allen Brain Atlas Adult Mouse Brain Tissue Gene Expression Profiles

Set type: tissue
Association: gene-tissue associations by differential expression of gene across tissues
Measurement: gene expression by in situ hybridization

High expression (489):
LYPD6 PSTPIP1 CEMIP2 HDAC9 TTC19 UROS TECTA TEKTL1 MLYCD SLC29A1 SNUPN ASB10 STARD6 ZNF423 SERPINB4 TLN2 EPHA1 TMEM258 LYPD8 SYT8 AGFG1 OR14J1 ALK TBC1D25 PCDHA5
OXSR1 IFNB1 OGG1 SNX29 BMERB1 TAF1 SLC25A37 GCAT AKR1E2 CREG1 MRGBP ANKRD34C FABP1 TOGARAM2 MRPS28 LHFPL2 NTNG1 SUCO EPHA2 RAB3C GDF11 AGRN KCNJ12 SLC22A16 PAXX
ESYT2 SLC7A13 OPRM1 AOC3 PGK2 SLITRK6 ANAPC7 IL15RA DLC1 CBLN4 DDX20 CACNA1B XYLT2 SHC1 SYP PLGRKT L1CAM SCGB1A1 RASL11A FGF16 GPR153 ADGRA1 ABHD16B ZAP70 UNC80
HRH3 PRC1 KREMEN2 DHX35 EXOC1 OXNAD1 SPSB3 SCAI OR4C3 GC IRF8 GABRA4 ADGRF1 SUSD3 GSS ZNF579 CTLA4 PLEKHG1 SYT9 GKN2 CXCL6 BLOC1S1 LHFPL3 MGST3 TMEM150A
IL12A KLF6 NEURL2 C16orf96 COL12A1 CRYBG1 RBMS1 SPOUT1 IRAG1 LCN8 SCARF1 AXIN2 FLNB DDAH1 ZDHHC22 CES5A EML1 GPAT2 SHISA9 CHRNB2 SUB1 DSG3 SHISAL1 GRID2IP ZDHHC11
RAD50 B4GALT5 CSNK2A2 NDC80 CCDC136 MIF4GD SPON1 NIN LRTM2 CTRC TCF7L2 TRPM6 ARHGAP6 PKMYT1 C4orf50 TNFSF18 PRKCH ERO1B ARL3 KAT14 OLR1 OSBPL5 SNX31 LEF1 SLC35E2B
MB21D2 MARCO PPP2CB PTPN4 TOX SEPTIN10 BACE2 PLCB4 SAYSD1 ZSCAN5B ASF1A OXR1 SLFN12L CCNE1 RAMP3 ADARB1 RBFOX1 ABHD12B RIT1 UBE2E3 TUBB3 CTNNB1 TRIP13 GABBR2 AMOTL1
ZMAT4 SHC3 UBR7 STX5 EPB41L4B CDKL1 ATP10A ALPI CENPK SLC6A7 NSMF LYPD6B MAOB GPR12 DIXDC1 CLMN RIMS3 UCHL1 RGS16 DLGAP5 PPP4R4 GPR151 AVPI1 HJV PARD6A
PIK3C3 PMVK TMEM8B NT5DC3 SH3D19 SPTAN1 PDP1 CACNB2 NMNAT2 GPR4 RHOC PRDX4 DNAJC6 GTF2IRD1 CRYBB3 PGLYRP3 DYNC1LI1 LRRC71 SLC26A9 CACNG4 KCNC2 GRK3 SCN2B TRIM17 PTPN3
CWH43 DDX28 PRELID1 SLC39A8 ATG4B GSTO2 C1QTNF6 RAB4A TENT5D IER3 ASB9 ARSJ MAP10 PLIN1 DIPK1C VANGL1 GPC1 AP2A2 MYO5A GALK2 PRKG2 CACNA1G MCUB DDHD1 ARHGEF5
PRKCD TRMT10C FRYL SMAD1 SLC17A6 HEXD GDPD5 ZMYND19 TIMP3 CCDC134 MGAT5B ZSWIM2 ACOT13 TIPARP EQTN SPATA33 TSPAN14 IYD SAMD5 ENDOU ZNF428 ARL14EP CPNE7 YBEY UBQLNL
NEK6 CD3D LIN37 ZBTB10 PKIB RBM27 WNT4 SULT1C2 AMTN FAM110B NDFIP1 SPTLC2 NEB SYT7 FZD5 ZCCHC7 RORA ETS1 AKAP13 APOL6 EXTL3 GABRB2 GTSF1 TAFA4 SDK2
MARCHF10 BMAL1 TMEM131 TLK2 TOX3 TTC5 HOOK1 SPAG4 SCUBE2 GJC1 TEKT5 SARS1 SLITRK3 KDM3B NOPCHAP1 PCK2 RRAD CDAN1 PDCD1 INPP5A CD44 NRIP3 ROBO1 ATOSB PHKA2
CNTN4 LMNTD2 AFAP1 STXBP6 ILDR1 GBX2 ACVR2B LONP1 SPTBN1 MRGPRD HSPH1 ARHGEF40 HMMR IAH1 TTC27 CACNA1C PDZD8 ADGRD1 RHBDD3 LRRC8B TSGA13 RIMS2 MEOX2 PRDM1 ZCCHC3
MECP2 TLCD4 RBM6 SLC24A3 SECISBP2L CHRNA4 GOT2 STUM COL15A1 PCDHA3 SLC35B1 CTNNBIP1 GRM1 NLN ZP2 BOD1L1 METTL8 HUS1B IFT57 PAQR3 GLIPR2 RETREG1 DUS4L SOCS6 LHFPL6
AKAP7 UFL1 RIMOC1 RNF220 ACSL3 NPHS1 PLPP4 GJB3 MATCAP1 CRELD1 POLB WRAP73 RXRG TEX38 TGFB1 MICAL2 MARCHF11 HENMT1 ABHD13 INPP4B KNTC1 LRRC7 NECAB1 MYO5C CAMK2D
TSPAN4 FHDC1 LSS ZNF18 SLC23A2 CHST10 FAM217B C11orf87 PAMR1 HDX SNTB1 PRAP1 ADARB2 ZNF467 IGF1R EVL OSBPL3 KCNA4 RNF145 PAX1 ADAMTS17 MEF2A DCSTAMP CCL4 TRAF4
NHLRC2 PROX1 ME1 MICAL3 MYO3B ILK EHBP1 LSM6 EFL1 KCNIP4 ORC2 CNKSR3 AKNAD1 C1orf54 STOX2 NME6 PTP4A3 MGST2 RTP1 MOSPD2 GLCE FZD10 SPOCK1 TRUB1 NANOS3
IQCK OR6N1 ADGRL3 SLC17A8 FAM20C LRRTM1 ADRA2B RCC2 ABCC5 ATF1 MTHFS FAM89A IFI35 RHOU OPN3 KCNJ9 MYO1B PCDHA1 ARL8A LTBP1 ARID5B MSL1 NDRG4 TMEM236 RUFY2
EGR4 CCDC116 C8orf76 CORO2A IL1RAP SERGEF TMPRSS3 ST6GALNAC1 LTN1 TNC ADAMTSL2 PEAK1 RAB37 BOK

Low expression (302):
OOSP2, KRT34, BEST2, BCL2L10, NKAIN3, LRRC8E, ITIH1, NAT2, MEI1, CST9L, AIF1L, ZFYVE26, PKIG, NFXL1, PP2D1, TAAR6, KLHL31, EPB41L1, CEP192, CRYGB, PSMB8, SLC26A6, MCEMP1, OR11L1, SLC19A2,
KRT7, ZNF770, LIFR, TAS2R7, RBBP8, TERB1, CPLX4, MAPRE1, GAD1, SCG3, MED9, MUC6, MMP23B, LDOC1, NEU2, CASP8, SCP2, SLC16A14, DKKL1, NRAP, HSPB2, LXN, GOLGA4, COL6A1, CRTAP,
DHRS7, GPC6, TMEM52B, ADGRA3, KIFC1, RPS20, CLDN23, C1orf162, GDF9, INTS7, MBNL3, SIPA1L1, DTD2, LAMP5, PDIA3, RYK, QPCT, SOCS5, RBMX2, TNNI3K, JAK1, TPP1, FAM124B, PARM1, AOX1,
PKD1L3, TMEM218, ANO9, CRTAM, CYGB, CD70, CAMK2G, LAMTOR1, BARX1, UGP2, TFAP2B, SSBP2, CMTM3, STAC2, TLE3, CETN1, DET1, LCA5L, PRMT9, TLR6, SRGAP3, WDR27, SOX6, LPAR5, TSTD1,
SLC32A1, SULT2B1, SLC5A11, RCAN1, HSPA14, MTHFD2, PAPOLA, AGTR1, PLA2G4B, ZBTB39, G6PC2, GCNT3, PIF1, POLD3, GRXCR2, RYR2, ADRA2C, PFKFB3, ADAMTSL5, NUFIP1, IL17F, NUP155, DUSP29, BUB1, OXA1L,
SLC35D4, ACY3, SAMD4A, ACTC1, SOX14, CCDC126, NRXN1, ALKBH5, HTRA1, OTUD6B, HLA-A, HCN1, ERMAP, VANGL2, GPR174, A4GNT, RRP36, GORASP1, DDIT4L, TPST2, COL7A1, DPF2, TAMM41, SHBG, LRRC66,
TLE4, RWDD2B, ELMOD1, DSE, PPP1R14D, PHACTR1, MRPS6, KLHL15, GNAZ, HIPK4, TMPRSS6, TGM6, DNAJB12, ILF2, CRP, CCL2, IRAK3, STK40, KCNIP1, ATL2, NETO2, TFRC, GSTM5, NPPC, PSENEN,
SDF2L1, IGFN1, CLIP4, HOXC13, PSMD12, CD96, NUDT22, SLC22A25, TMEM45A, CDC20, FUNDC1, SLC26A8, CLEC12B, TFAP2A, ZNF24, COX17, IL11RA, NFIB, KCNC4, VGLL4, MBLAC2, DNASE2, GNPDA2, OR51A7, RAD51C,
SLC9A3, IRGM, PRSS22, ZNF420, LRRN4, GUCA1B, CPA1, SLC6A2, GPR85, RBCK1, TOMM70, CCDC80, SLC9B1, DCAF17, GMDS, SLC22A13, HPCAL1, NDST3, TTC38, SARDH, GPT, MCEE, MOV10L1, SERPINI1, CCDC171,
STARD13, GAD2, CLCA1, IGSF3, F2RL3, RPS4Y1, NIFK, FAF1, RABL3, XRCC2, ENPP2, MELK, CRACR2A, IGF2BP3, CNR1, BZW2, ATP13A3, MMS22L, RAX, HTR3B, LCK, CIDEB, WASHC1, DHDH, INHBC,
NCR1, SLC5A6, LPP, INSM2, SASH3, MAML3, OLFML2B, IHH, CHRNA7, ADCY3, PANX3, SCNN1B, RSPO2, ZBTB48, BDKRB1, TM4SF4, SLC13A3, TMEM213, DMRTB1, GPAM, RPS18, KRT25, CSAD, MAP4K1, SLC35B2,
ERLIN2, MELTF, SF3B4, PDE11A, CHRD, PAX9, POLR2H, PLAAT3, KLK5, VAMP8, SOAT2, DLX2, SYT12, CKAP2L, ATP12A, MSRB2, VARS2, ETV3, EPHX1, THG1L, BCR, SHROOM2, ASF1B, PRICKLE3, CABP7,
SLC31A2, SNRNP27
